Organism: Homo sapiens
Source: miEAA, GO Annotations indirect mature

microRNAs (4):
hsa-miR-124-5p, hsa-miR-212-3p, hsa-miR-26b-5p, hsa-miR-335-5p

microRNA set: cholinesterase activity (GO:0004104)
